Organism: Drosophila melanogaster
Source: FlyBase gene groups

Members (1):
- Argp

Gene group: Protein arginine phosphatases (PRP)
Identifier: FBgg0001652
Parent terms: subgroup of Protein phosphatases (PPASE)
